sweat gland disease
Danio rerio, Alliance of Genome Resources disease annotations

A skin disease located in the sweat glands.

Identifier: DOID:1383
Synonyms: sweat gland diseases
Parent terms: is a skin disease
Child terms with annotated genes: hypohidrosis (19); hidradenitis (5); Hyperhidrosis (10)
Evidence codes: IEA electronic annotation

Associated genes (1):
- cat (catalase): marker via orthology, IEA based on CAT (Hsa)

Further genes annotated to more specific terms (34):
ca12, clcf1, cldn10a, cldn10b, cldn10c, cldn10d, cldn10e, crlf1a, crlf1b, cyt1, cyt1l, eda, edar, edaradd, ikbkg, itpr2, kdf1a, kdf1b, klhl7, krt17, krt91, krt92, krt96, krt97, lef1,
ncstn, nfkbiaa, nfkbiab, ntrk1, psen1, psenen, tnfa, tnfb, traf6
